Organism: Rattus norvegicus
Source: Alliance of Genome Resources disease annotations
Evidence codes: IEA electronic annotation

Associated genes (1):
- Dsg1 (desmoglein 1): implicated via orthology, IEA based on DSG1 (Hsa)

Disease: keratosis palmoplantaris striata 1
A keratosis palmoplantaris striata that is characterized by hyperkeratotic lesions that are restricted to the pressure regions extending longitudinally in the length of each finger to the palm and that has material basis in heterozygous mutation in the DSG1 gene on chromosome 18q12.
Identifier: DOID:0081108
Synonyms: keratoderma, palmoplantar striate form 1; Keratoderma, Palmoplantar, Striate Form I; Keratosis Palmoplantaris Striata I; KPPS1; PALMOPLANTAR KERATODERMA I, STRIATE, FOCAL, OR DIFFUSE; PPKS1
Parent terms: is a autosomal dominant disease; is a keratosis palmoplantaris striata
